# NKX1-1 (NK1 homeobox 1)

Organism: Homo sapiens
Source: ChEA3 tissue library, endocrine glands
Content: genes co-expressed with the factor in samples of this tissue

Co-expressed genes (300):
SRSF1P1, RP1-249C1.1, NEK4P3, RP11-123G9.1, RP11-793L10.1, AC004074.4, AC003045.1, RP11-226P1.1, CH17-53B9.4, RP11-313I2.8, RP11-307N16.7, SIGLEC27P, VN1R70P, RP11-101E5.2, RP11-20E23.1, RP11-266I3.8, RP11-5P18.3, AC010731.6, CTD-2335L22.6, GU182351.11, LL22NC03-48A11.14, NDUFA12P1, OR5H4P, PPATP2, RP11-118E9.1,
RP11-279O22.1, RP11-539D10.1, RP11-656A10.1, RP11-745K9.2, RP11-813B8.2, TRIM60P10Y, TSPY25P, USP9YP8, MTND3P19, RP6-43L17.1, RP11-1267H10.1, RP11-56P9.5, AC236040.1, OR5AS1, RP11-441A11.1, KRTAP13-1, AC002314.4, MTCO2P3, OR4A10P, RP11-134C1.1, CTD-2336O2.2, RP11-43A1.1, RP11-501H19.2, LL22NC03-84E4.13, OR51H2P,
NEUROG1, OR5AR1, RP11-960H2.2, RP3-468B3.4, RP11-135M8__A.1, ELL2P4, OR4C10P, HNRNPDLP3, TP53TG3HP, RP11-472F21.1, RP11-224P11.1, BUD31P1, NMS, AC092570.1, RP11-267C16.2, RP1-32I10.11, GS1-466O4.5, VN1R65P, OR4C16, RP11-241I20.4, OR10K2, RP5-925F19.1, RP11-1217F2.21, FTLP19, OR4A42P,
BMS1P19, HNRNPRP2, KRTAP19-2, OR4R3P, RP11-144A16.5, RP11-163O19.1, RP11-29A2.1, RP13-146A14.1, UBTFL10, RP3-364H10.1, TRIM60P16, OR4C1P, OR8J1, RP11-583F24.7, MED15P4, DEFT1P2, VN1R4, CTB-60E11.12, RPS21P8, AC010153.3, RBMY3AP, RP11-810P12.6, RP11-402D21.3, RP11-626K17.2, AC098817.5,
RP11-598F17.2, UBE2V1P4, AC005741.2, RPL7L1P7, AC138647.1, AC113618.2, AARS1P1, RP11-715F10.6, OR4A44P, RP11-369J21.11, OR4R2P, IGHVIII-20-2, RP11-149P14.1, RP11-75A5.1, CTD-2298J14.1, ABC12-47043100G14.2, ABC8-43014700C16.1, ABHD17AP7, AC005042.1, AC005626.3, AC005794.1, AC006070.12, AC006133.3, AC006160.8, AC006328.1,
AC006335.10, AC006335.6, AC006366.3, AC006390.4, AC006445.1, AC006499.9, AC006989.2, AC007115.3, AC007322.1, AC007322.5, AC007322.7, AC007742.3, AC007967.2, AC007967.4, AC008622.1, AC008641.1, AC008834.2, AC009121.1, LINC03052, AC009491.2, AC009892.2, AC009947.2, AC009963.4, AC009969.1, AC010086.5,
AC010141.6, AC010141.8, AC010154.2, AC010492.4, AC010518.2, AC010518.3, AC011380.1, AC012005.2, AC012306.2, AC012363.1, AC015818.6, AC016734.1, AC017019.1, AC018902.1, AC022210.1, AC026449.1, AC055866.1, AC063956.1, AC063956.2, AC069499.1, AC073130.2, AC078974.2, AC087499.8, AC087651.1, AC087651.2,
AC091304.1, AC092601.1, AC092628.3, AC097463.2, AC098784.1, AC103563.6, AC104581.1, AC105009.1, AC114755.2, AC126407.1, AC127391.3, AC133104.2, AC137675.1, AF196972.10, AF228730.5, AF254982.2, AL049872.1, AL133475.1, AL135842.1, AL138751.1, AL158839.1, AL162426.1, AL353997.11, AL356135.1, AL645922.1,
AP000457.2, AP000567.27, AP001506.1, AP001888.1, AP006294.2, BPY2, BPY2B, BPY2C, BPY2DP, BTG4P1, BX682235.1, CCND3P2, CDRT15P2, CDY10P, CDY15P, CDY17P, CDY18P, CDY19P, CDY1B, CDY20P, CDY22P, CDY2B, CDY3P, CDY5P, CDY8P,
CDY9P, CH17-184J24.2, CH17-184J24.3, CH17-184J24.4, CH17-184J24.5, CH17-220P3.1, CH17-220P3.2, CH17-220P3.3, CH17-223I5.10, CH17-223I5.7, COL11A2P1, COX5BP8, CR753845.1, CR759815.1, CR847794.1, CRIP1P1, CRYGGP, CST12P, CST2P1, CST9LP1, CT476828.1, CT476828.10, CT476828.12, CT476828.13, CT476828.14,
CT476828.15, CT476828.16, CT476828.17, CT476828.18, CT476828.19, CT476828.2, CT476828.23, CT476828.24, CT476828.25, CT476828.3, CT476828.4, CT476828.6, CT476828.7, CT476828.8, CT476828.9, CT47A10, CT47A2, CT47A3, CT47A4, CT47A5, CT47A8, CT47A9, CTB-23I7.2, CTC-258N23.3, CTC-394G3.2,
CTC-550B14.10, CTD-2031P19.4, CTD-2054H24.1, CTD-2057D4.2, CTD-2060F24.1, CTD-2132H18.3, CTD-2194M22.1, CTD-2230M5.1, CTD-2331H12.9, CTD-2358C21.2, CTD-2538G9.3, CTD-2616J11.15, CTD-3073N11.7, CTD-3216D2.4, CYCSP12, CYCSP42, CYCSP46, CYP2C56P, CYP3A137P, CYP3A54P, DASS-23B5.2, DEFB104A, DEFB104B, DEFB105B, DEFB106B
